Factor: STAT5B (signal transducer and activator of transcription 5B) (part 2 of 8)
Species: Homo sapiens
Database: GTRD 20.06
Method: at least one ChIP-seq meta-cluster of the factor in the promoter, -1000 to +100 bp from the transcription start site

Bound genes, continued:
ATG7, ATG9A, ATG9B, ATIC, ATL1, ATL2, ATL3, ATM, ATMIN, ATN1, ATOSA, ATOSB, ATOSBP1, ATOX1, ATP10A, ATP10A-DT, ATP10D, ATP11A, ATP11B, ATP11C, ATP12A, ATP13A1, ATP13A2, ATP13A3, ATP13A4,
ATP1A1, ATP1A1-AS1, ATP1A3, ATP1B1, ATP1B3, ATP23, ATP2A1, ATP2A1-AS1, ATP2A2, ATP2A3, ATP2B1, ATP2B1-AS1, ATP2B4, ATP2C1, ATP2C2, ATP5F1A, ATP5F1AP4, ATP5F1B, ATP5F1C, ATP5F1D, ATP5F1E, ATP5IF1, ATP5MC1, ATP5MC2, ATP5MC3,
ATP5ME, ATP5MF, ATP5MF-PTCD1, ATP5MG, ATP5MJ, ATP5MK, ATP5PB, ATP5PD, ATP5PF, ATP5PO, ATP6AP1, ATP6AP1-DT, ATP6AP2, ATP6V0A1, ATP6V0A2, ATP6V0A4, ATP6V0B, ATP6V0C, ATP6V0CP3, ATP6V0D1, ATP6V0D1-DT, ATP6V0E1, ATP6V0E1P4, ATP6V0E2, ATP6V0E2-AS1,
ATP6V1A, ATP6V1B1, ATP6V1B1-AS1, ATP6V1B2, ATP6V1C1, ATP6V1C2, ATP6V1D, ATP6V1E1, ATP6V1E2, ATP6V1F, ATP6V1G1, ATP6V1G1P2, ATP6V1G2, ATP6V1G2-DDX39B, ATP6V1H, ATP7A, ATP7B, ATP8A1, ATP8B1, ATP8B1-AS1, ATP8B2, ATP8B3, ATP8B4, ATP9A, ATP9B,
ATPAF1, ATPAF2, ATPSCKMT, ATR, ATRAID, ATRN, ATRNL1, ATRX, ATXN1, ATXN10, ATXN1L, ATXN2, ATXN2-AS, ATXN2L, ATXN3, ATXN7, ATXN7L1, ATXN7L2, ATXN7L3, ATXN7L3-AS1, ATXN7L3B, ATXN8OS, AUH, AUNIP, AUP1,
AURKA, AURKAIP1, AURKB, AUTS2, AVEN, AVIL, AVL9, AVPI1, AVPR2, AWAT2, AXDND1, AXIN1, AXIN2, AXL, AZGP1, AZGP1P2, AZI2, AZIN1, AZIN2, AZU1P1, B2M, B3GALNT1, B3GALNT2, B3GALT2, B3GALT4,
B3GALT6, B3GALT9, B3GAT1, B3GAT3, B3GLCT, B3GNT2, B3GNT3, B3GNT4, B3GNT5, B3GNT7, B3GNT8, B4GALNT1, B4GALNT3, B4GALT1, B4GALT1-AS1, B4GALT2, B4GALT3, B4GALT4, B4GALT5, B4GALT6, B4GALT7, B4GAT1, B4GAT1-DT, B9D1, B9D2,
BAALC, BABAM1, BABAM2, BACC1, BACE1, BACE2, BACH2, BAD, BAG1, BAG2, BAG3, BAG4, BAG5, BAG6, BAHCC1, BAHD1, BAIAP2, BAIAP2-DT, BAIAP2L1, BAIAP3, BAK1, BAMBI, BANF1, BANK1, BANP,
BAP1, BARHL1, BARHL2, BARX1, BASP1, BATF, BATF2, BATF3, BAX, BAZ1A, BAZ1A-AS1, BAZ1B, BAZ2A, BAZ2B, BBC3, BBIP1, BBLN, BBOF1, BBS1, BBS10, BBS12, BBS2, BBS4, BBS5, BBS7,
BBS7-DT, BBS9, BBX, BCAM, BCAN, BCAP29, BCAP31, BCAR1, BCAR3, BCAS1, BCAS2, BCAS3, BCAS3-AS1, BCAS4, BCAT1, BCAT2, BCCIP, BCDIN3D, BCDIN3D-AS1, BCKDHA, BCKDHB, BCKDK, BCL10, BCL11A, BCL11B,
BCL2, BCL2A1, BCL2L1, BCL2L11, BCL2L12, BCL2L13, BCL2L14, BCL2L15, BCL3, BCL6, BCL6B, BCL7A, BCL7B, BCL7C, BCL9, BCL9L, BCLAF1, BCLAF3, BCO1, BCO2, BCOR, BCORL1, BCR, BCRP2, BCRP8,
BCS1L, BDH1, BDNF, BDNF-AS, BDP1, BEAN1, BEAN1-AS1, BECN1, BEGAIN, BEND3, BEND4, BEND5, BEND6, BEND7, BEST2, BEST3, BET1, BET1L, BEX2, BEX3, BEX4, BFAR, BFSP1, BFSP2, BHLHE40,
BHLHE40-AS1, BHLHE41, BHMT, BICC1, BICD1, BICD1-AS1, BICD2, BICDL1, BICRA, BICRA-AS2, BICRAL, BID, BIK, BIN1, BIN2, BIN3, BIRC2, BIRC3, BIRC5, BIRC6, BISPR, BIVM, BKGD, BLCAP, BLM,
BLMH, BLNK, BLOC1S1, BLOC1S2, BLOC1S3, BLOC1S4, BLOC1S5, BLOC1S5-TXNDC5, BLOC1S6, BLTP1, BLTP2, BLTP3A, BLTP3B, BLTP3B-DT, BLVRB, BLVRBP1, BLZF1, BMAL1, BMAL2, BMF, BMI1, BMP1, BMP2K, BMP2K-DT, BMP3,
BMP4, BMP6, BMP7, BMP8A, BMP8B, BMPER, BMPR1A, BMPR1B, BMPR2, BMS1, BMS1P4, BMS1P4-AGAP5, BNC1, BNC2, BNIP1, BNIP2, BNIP3, BNIP3L, BNIP3P29, BNIP3P35, BNIP3P39, BNIP3P47, BOC, BOD1, BOD1L1,
BOLA1, BOLA3, BOLA3-DT, BOLL, BOP1, BORA, BORCS5, BORCS6, BORCS7, BORCS8, BPGM, BPHL, BPI, BPIFB4, BPNT1, BPNT2, BPTF, BRAF, BRAP, BRAT1, BRCA1, BRCA2, BRCC3, BRD1, BRD10,
BRD2, BRD3, BRD3OS, BRD4, BRD7, BRD8, BRD9, BRD9P1, BRDT, BRF1, BRF2, BRI3, BRI3BP, BRI3BPP1, BRIP1, BRIX1, BRK1, BRME1, BRMS1, BRMS1L, BROX, BRPF1, BRPF3, BRSK1, BRSK2,
BRWD1, BRWD3, BSCL2, BSDC1, BSG, BST1, BST2, BSX, BTAF1, BTBD1, BTBD10, BTBD19, BTBD3, BTBD6, BTBD7, BTBD8, BTBD9, BTD, BTF3, BTF3L4, BTG1, BTG2, BTG2-DT, BTG3, BTG3-AS1,
BTG4, BTK, BTLA, BTN1A1, BTN2A1, BTN2A2, BTN2A3P, BTN3A1, BTN3A2, BTN3A3, BTNL12P, BTNL8, BTNL9, BTRC, BUB1, BUB1B, BUB3, BUD13, BUD13-DT, BUD23, BUD31, BX255925.1, BX284668.6, BX323046.1, BYSL,
BZW1, BZW1-AS1, BZW2, C10orf143, C10orf55, C10orf67, C10orf88, C10orf88B, C10orf90, C10orf95, C10orf95-AS1, C11orf21, C11orf24, C11orf52, C11orf58, C11orf65, C11orf68, C11orf71, C11orf91, C11orf96, C11orf97, C11orf98, C12orf42, C12orf43, C12orf56,
C12orf57, C12orf60, C12orf74, C12orf75, C12orf75-AS1, C12orf76, C13orf46, C14orf119, C14orf132, C14orf39, C14orf93, C15orf40, C15orf61, C15orf62, C16orf46, C16orf54, C16orf86, C16orf90, C16orf95, C16orf95-DT, C17orf100, C17orf107, C17orf114, C17orf58, C17orf67,
C17orf75, C18orf32, C18orf54, C19orf12, C19orf25, C19orf38, C19orf44, C19orf47, C19orf48P, C19orf53, C19orf81, C1D, C1GALT1, C1GALT1C1, C1orf105, C1orf122, C1orf141, C1orf159, C1orf167, C1orf174, C1orf198, C1orf21, C1orf21-DT, C1orf216, C1orf220,
C1orf35, C1orf50, C1orf52, C1orf53, C1orf54, C1orf56, C1orf74, C1QA, C1QB, C1QBP, C1QL1, C1QL1P1, C1QL3, C1QTNF1, C1QTNF1-AS1, C1QTNF12, C1QTNF6, C1QTNF8, C1QTNF9, C1R, C1RL, C1RL-AS1, C1S, C2, C20orf144,
C20orf203, C20orf204, C20orf96, C21orf58, C21orf91, C22orf23, C22orf39, C22orf46P, C2CD2, C2CD2L, C2CD3, C2CD4C, C2CD5, C2orf15, C2orf42, C2orf48, C2orf68, C2orf69, C2orf72, C2orf76, C2orf92, C3, C3AR1, C3orf18, C3orf38,
C3orf49, C3orf52, C3orf62, C3orf80, C3orf86P, C4BPB, C4orf17, C4orf33, C4orf36, C4orf46, C4orf54, C5, C5AR1, C5orf15, C5orf22, C5orf24, C5orf34, C5orf52, C5orf58, C5orf63, C6orf120, C6orf132, C6orf136, C6orf141, C6orf47,
C6orf52, C6orf58, C6orf62, C6orf89, C7orf25, C7orf33, C7orf57, C8G, C8orf33, C8orf34-AS1, C8orf44, C8orf58, C8orf76, C8orf82, C8orf88, C9, C9orf163, C9orf40, C9orf43, C9orf72, C9orf78, C9orf78P2, C9orf85, CA1, CA10,
CA11, CA12, CA13, CA14, CA2, CA4, CA5B, CA5BP1, CA7, CA9, CAAP1, CAB39, CAB39L, CABIN1, CABLES1, CABLES2, CABP1, CABP1-DT, CABP4, CABYR, CACFD1, CACHD1, CACNA1A, CACNA1C-AS4, CACNA1D,
CACNA1E, CACNA1F, CACNA1G, CACNA1G-AS1, CACNA1H, CACNA2D1, CACNA2D2, CACNA2D4, CACNB2, CACNB3, CACNB4, CACNG2, CACTIN, CACTIN-AS1, CACUL1, CACYBP, CAD, CADM1, CADM2, CADM4, CAGE1, CALB1, CALB2, CALCB, CALCOCO1,
CALCOCO2, CALD1, CALHM2, CALHM3, CALHM6, CALM1, CALM2, CALM3, CALML3, CALML4, CALN1, CALR, CALR3, CALU, CAMK1D, CAMK2B, CAMK2D, CAMK2G, CAMK2N1, CAMK2N2, CAMK4, CAMKK1, CAMKK2, CAMKMT, CAMKV,
CAMLG, CAMP, CAMSAP1, CAMSAP2, CAMSAP3, CAMTA1, CAMTA2, CAND1, CAND2, CANT1, CANX, CAP1, CAP1P2, CAP2P1, CAPG, CAPN1, CAPN1-AS1, CAPN10, CAPN10-DT, CAPN12, CAPN13, CAPN14, CAPN15, CAPN2, CAPN3,
CAPN5, CAPN7, CAPN9-AS1, CAPNS1, CAPRIN1, CAPRIN2, CAPS2, CAPZA1, CAPZA2, CAPZB, CARD10, CARD14, CARD16, CARD19, CARD6, CARD8, CARD9, CARF, CARHSP1, CARHSP1-DT, CARM1, CARMIL1, CARMIL2, CARMIL2P1, CARMIL3,
CARNMT1, CARNS1, CARS1, CARS1P2, CARS2, CASC11, CASC2, CASC3, CASD1, CASK, CASKIN1, CASKIN2, CASP1, CASP10, CASP2, CASP3, CASP4, CASP4LP, CASP6, CASP7, CASP8, CASP8AP2, CASP9, CASQ1, CASR,
CASS4, CAST, CASTOR1, CASTOR3P, CASZ1, CAT, CATIP, CATIP-AS1, CATSPER2P1, CATSPER2P2, CATSPER4, CATSPERB, CATSPERD, CATSPERE, CATSPERG, CATSPERZ, CAV1, CAV2, CAV2-DT, CAVIN3, CBARP, CBFA2T2, CBFA2T3, CBFB, CBL,
CBLB, CBLIF, CBLL1, CBLL1-AS1, CBLN2, CBLN3, CBR1, CBR3-AS1, CBR4, CBX1, CBX3, CBX3P2, CBX4, CBX5, CBX6, CBX7, CBX8, CBY1, CC2D1A, CC2D1B, CC2D2B, CCAR1, CCAR2, CCBE1, CCDC102A,
CCDC102B, CCDC106, CCDC107, CCDC110, CCDC112, CCDC116, CCDC117, CCDC12, CCDC121, CCDC122, CCDC124, CCDC125, CCDC126, CCDC127, CCDC13, CCDC134, CCDC136, CCDC137, CCDC138, CCDC14, CCDC141, CCDC142, CCDC144CP, CCDC146, CCDC148,
CCDC149, CCDC15, CCDC150, CCDC154, CCDC157, CCDC159, CCDC163, CCDC167, CCDC170, CCDC171, CCDC172, CCDC174, CCDC175, CCDC177, CCDC18, CCDC181, CCDC183, CCDC183-AS1, CCDC184, CCDC185, CCDC186, CCDC187, CCDC190, CCDC191, CCDC194,
CCDC196, CCDC198, CCDC22, CCDC24, CCDC25, CCDC28A, CCDC28A-AS1, CCDC28B, CCDC3, CCDC30, CCDC32, CCDC33, CCDC34, CCDC38, CCDC39-AS1, CCDC40, CCDC42, CCDC43, CCDC47, CCDC50, CCDC51, CCDC57, CCDC59, CCDC6, CCDC61,
CCDC62, CCDC63, CCDC66, CCDC68, CCDC69, CCDC7, CCDC70, CCDC71, CCDC71L, CCDC73, CCDC74A, CCDC77, CCDC78, CCDC81, CCDC82, CCDC83, CCDC85A, CCDC85B, CCDC85C, CCDC86, CCDC86-AS1, CCDC87, CCDC88A, CCDC88B, CCDC88C,
CCDC88C-DT, CCDC89, CCDC9, CCDC90B, CCDC91, CCDC92, CCDC92B, CCDC93, CCDC97, CCDC9B, CCER2, CCHCR1, CCK, CCL14, CCL17, CCL18, CCL20, CCL23, CCL27, CCL28, CCL3, CCL3-AS1, CCL3L3, CCL4, CCL4L2,
CCL5, CCL5-AS1, CCM2, CCN1, CCNA2, CCNB1, CCNB1IP1, CCNB2, CCNB3, CCNC, CCND1, CCND2, CCND2-AS1, CCND3, CCND3P2, CCNDBP1, CCNE1, CCNE2, CCNF, CCNG1, CCNG2, CCNH, CCNI, CCNI2, CCNJ,
CCNJL, CCNK, CCNL1, CCNL2, CCNO, CCNO-DT, CCNQ, CCNT1, CCNT2, CCNY, CCNYL1, CCP110, CCPG1, CCR1, CCR10, CCR2, CCR3, CCR4, CCR5, CCR5AS, CCR6, CCR7, CCRL2, CCS, CCSAP,
CCSER1, CCSER2, CCT2, CCT3, CCT4, CCT5, CCT6A, CCT6B, CCT6P1, CCT6P3, CCT7, CCT8, CCZ1, CCZ1B, CCZ1P1, CD101, CD101-AS1, CD109, CD151, CD160, CD163L1, CD164, CD177, CD19, CD1A,
CD1B, CD2, CD200R1, CD22, CD226, CD24, CD244, CD247, CD248, CD27, CD27-AS1, CD274, CD276, CD28, CD2AP, CD2BP2, CD300A, CD300C, CD300LD, CD300LG, CD320, CD33, CD36, CD37, CD38,
CD3D, CD3E, CD3G, CD4, CD40, CD40LG, CD44, CD44-DT, CD46, CD47, CD48, CD5, CD52, CD53, CD55, CD58, CD59, CD6, CD63, CD63-AS1, CD68, CD69, CD7, CD70, CD72,
CD74, CD79A, CD79B, CD80, CD81, CD81-AS1, CD82, CD83, CD86, CD8A, CD9, CD96, CD99, CD99L2, CD99P1, CDADC1, CDAN1, CDC123, CDC14A, CDC14B, CDC16, CDC20, CDC20-DT, CDC20B, CDC23,
CDC25A, CDC25B, CDC25C, CDC26, CDC27, CDC34, CDC37, CDC37L1, CDC37L1-DT, CDC40, CDC42, CDC42BPA, CDC42BPB, CDC42BPG, CDC42EP1, CDC42EP2, CDC42EP3, CDC42EP4, CDC42SE1, CDC42SE2, CDC45, CDC50A, CDC5L, CDC6, CDC7,
CDC73, CDCA2, CDCA3, CDCA3P1, CDCA4, CDCA5, CDCA7, CDCA7L, CDCA7P1, CDCA8, CDCP1, CDCP2, CDH1, CDH11, CDH12, CDH13-AS2, CDH15, CDH17, CDH2, CDH22, CDH23, CDH24, CDH3, CDH5, CDH7,
CDH8, CDHR1, CDHR2, CDHR3, CDHR5, CDIN1, CDIP1, CDIPT, CDIPTOSP, CDK1, CDK10, CDK11A, CDK11B, CDK12, CDK13, CDK14, CDK15, CDK16, CDK17, CDK18, CDK19, CDK2, CDK20, CDK2AP1, CDK2AP2,
CDK4, CDK5, CDK5R1, CDK5R2, CDK5RAP1, CDK5RAP2, CDK5RAP3, CDK6, CDK6-AS1, CDK7, CDK8, CDK9, CDKAL1, CDKL1, CDKL2, CDKL3, CDKL4, CDKL5, CDKN1A, CDKN1B, CDKN1C, CDKN2A, CDKN2AIP, CDKN2B, CDKN2B-AS1,
CDKN2C, CDKN2D, CDKN3, CDNF, CDO1, CDON, CDPF1, CDR2, CDR2-DT, CDR2L, CDRT15P3, CDS1, CDS2, CDT1, CDV3, CDX2, CDYL, CDYL-AS1, CDYL2, CEACAM1, CEACAM16, CEACAM21, CEACAM22P, CEACAM3, CEACAM7,
CEBPA, CEBPA-DT, CEBPB, CEBPB-AS1, CEBPE, CEBPG, CEBPZ, CEBPZOS, CECR2, CELF1, CELF2, CELF2-AS1, CELF2-AS2, CELF3, CELF4, CELF5, CELF6, CELSR1, CELSR2, CELSR3, CEMIP2, CEMP1, CENATAC, CENPA, CENPB,
CENPBD1P, CENPC, CENPE, CENPF, CENPH, CENPI, CENPK, CENPL, CENPM, CENPN, CENPO, CENPP, CENPQ, CENPS, CENPS-CORT, CENPT, CENPU, CENPV, CENPW, CENPX, CEP104, CEP112, CEP120, CEP126, CEP128,
CEP131, CEP135, CEP152, CEP162, CEP164, CEP170, CEP170B, CEP19, CEP192, CEP20, CEP250, CEP290, CEP295, CEP350, CEP41, CEP43, CEP44, CEP55, CEP57, CEP57L1, CEP63, CEP68, CEP70, CEP72, CEP76,
CEP78, CEP83, CEP83-DT, CEP85, CEP85L, CEP89, CEP95, CEP97, CEPT1, CERCAM, CERK, CERKL, CEROX1, CERS2, CERS4, CERS5, CERS6, CERT1, CES1, CES2, CES3, CES4A, CES5A, CETN3, CETN3-AS1,
CETP, CFAP119, CFAP141, CFAP157, CFAP184, CFAP20, CFAP206, CFAP20DC, CFAP210, CFAP251, CFAP263, CFAP276, CFAP298, CFAP298-TCP10L, CFAP299, CFAP36, CFAP410, CFAP418, CFAP418-AS1, CFAP43, CFAP44, CFAP46, CFAP52, CFAP53, CFAP54,
CFAP57, CFAP58, CFAP58-DT, CFAP61, CFAP65, CFAP65-AS1, CFAP68, CFAP69, CFAP69P1, CFAP70, CFAP73, CFAP74, CFAP77, CFAP91, CFAP92, CFAP96, CFAP97, CFAP99, CFDP1, CFH, CFHR3, CFHR4, CFI, CFL1, CFL1P1,
CFL2, CFLAR, CFLAR-AS1, CFTR, CGAS, CGB7, CGGBP1, CGN, CGRRF1, CH25H, CHAC1, CHAC2, CHADL, CHAF1A, CHAF1B, CHAMP1, CHCHD1, CHCHD10, CHCHD2, CHCHD3, CHCHD4, CHCHD5, CHCHD6, CHCHD7, CHCT1,
CHD1, CHD1L, CHD2, CHD3, CHD4, CHD6, CHD7, CHD8, CHD9, CHD9NB, CHDH, CHEK1, CHEK2, CHERP, CHFR, CHGB, CHI3L1, CHI3L2, CHIA, CHIC2, CHID1, CHILL1, CHIT1, CHKA, CHKB,
CHKB-CPT1B, CHKB-DT, CHL1, CHLSN, CHM, CHML, CHMP1A, CHMP1B, CHMP2A, CHMP2B, CHMP3, CHMP3-AS1, CHMP4A, CHMP4B, CHMP4C, CHMP5, CHMP6, CHMP7, CHN1, CHN2, CHORDC1, CHP1, CHPF, CHPF2, CHPT1,
CHRAC1, CHRD, CHRM3, CHRM3-AS2, CHRNA1, CHRNA3, CHRNA4, CHRNA5, CHRNA6, CHRNA7, CHRNB1, CHRNB2, CHRNE, CHROMR, CHST10, CHST11, CHST12, CHST14, CHST15, CHST3, CHST7, CHST8, CHST9, CHSY1, CHTF18,
CHTF8, CHTOP, CHUK, CHURC1, CHURC1-FNTB, CIAO1, CIAO2A, CIAO2B, CIAO3, CIAPIN1, CIART, CIB1, CIB2, CIB4, CIBAR1, CIBAR1-DT, CIC, CIDEB, CIDECP1, CIITA, CILK1, CIMAP1B, CIMAP3, CIMIP1, CIMIP2C,
CIMIP4, CIMIP5, CIMIP6, CIMIP7, CINP, CIP2A, CIPC, CIRBP, CIRBP-AS1, CIROP, CIROZ, CIRSR, CISD1, CISD2, CISD3, CISH, CISTR, CIT, CITED1, CITED2, CITED4, CIZ1, CKAP2, CKAP2-DT, CKAP2L,
CKAP4, CKAP5, CKB, CKLF, CKLF-CMTM1, CKMT2, CKMT2-AS1, CKS1B, CKS2, CLASP1, CLASP2, CLASRP, CLBA1, CLCA1, CLCC1, CLCF1, CLCN1, CLCN2, CLCN3, CLCN5, CLCN6, CLCN7, CLCNKB, CLDN1, CLDN10,
CLDN10-AS1, CLDN11, CLDN12, CLDN14-AS1, CLDN15, CLDN16, CLDN22, CLDN23, CLDN24, CLDN3, CLDN6, CLDN7, CLDND1, CLDND2, CLEC10A, CLEC12A, CLEC16A, CLEC18B, CLEC1B, CLEC2B, CLEC2D, CLEC4E, CLEC4OP, CLECL1P, CLGN,
CLHC1, CLIC1, CLIC3, CLIC4, CLIC5, CLINT1, CLIP1, CLIP2, CLIP4, CLK1, CLK2, CLK3, CLK4, CLMB, CLMP, CLN3, CLN5, CLN6, CLN8, CLN8-AS1, CLNK, CLNS1A, CLOCK, CLP1, CLPB,
CLPP, CLPSL1, CLPTM1, CLPTM1L, CLPX, CLSPN, CLSTN1, CLSTN2, CLSTN2-AS1, CLSTN3, CLTA, CLTB, CLTC, CLTCL1, CLU, CLUH, CLUHP3, CLUL1, CLVS1, CLXN, CLYBL, CMAHP, CMAS, CMBL, CMC1,
CMC2, CMC4, CMIP, CMKLR1, CMPK1, CMPK2, CMTM2, CMTM3, CMTM4, CMTM6, CMTM7, CMTM8, CMTR1, CMTR2, CNBD2, CNBP, CNDP1, CNDP2, CNEP1R1, CNGA1, CNGA3, CNGA4, CNIH1, CNIH2, CNIH3,
CNIH3-AS2, CNIH4, CNKSR1, CNKSR2, CNKSR3, CNMD, CNN2, CNN3, CNNM2, CNNM3, CNNM4, CNOT1, CNOT10, CNOT11, CNOT12, CNOT2, CNOT3, CNOT4, CNOT6, CNOT6L, CNOT7, CNOT8, CNOT9, CNP, CNPPD1,
CNPY2, CNPY3, CNPY4, CNR1, CNR2, CNST, CNTD1, CNTFR, CNTN1, CNTN2, CNTN4, CNTN5, CNTNAP1, CNTNAP5, CNTRL, CNTROB, COA1, COA3, COA4, COA5, COA6, COA6-AS1, COA7, COA8, COASY,
COBLL1, COCH, COG1, COG2, COG3, COG4, COG5, COG6, COG7, COG8, COIL, COL11A1, COL11A2P1, COL12A1, COL13A1, COL15A1, COL16A1, COL17A1, COL19A1, COL1A1, COL1A2, COL21A1, COL25A1, COL25A1-DT, COL26A1,
COL27A1, COL2A1, COL3A1, COL4A1, COL4A2, COL4A3, COL4A4, COL4A5, COL5A1, COL5A3, COL6A1, COL6A4P1, COL6A6, COL9A1, COL9A2, COL9A3, COLCA1, COLEC12, COLGALT1, COLGALT2, COMMD1, COMMD10, COMMD2, COMMD3, COMMD3-BMI1,
COMMD4, COMMD5, COMMD6, COMMD7, COMMD8, COMMD9, COMT, COMTD1, COP1, COPA, COPB1, COPB2, COPB2-DT, COPE, COPG1, COPG2, COPS2, COPS3, COPS4, COPS5, COPS6, COPS7A, COPS7B, COPS8, COPS8-DT,
COPS9, COPZ1, COPZ2, COQ10A, COQ10B, COQ2, COQ3, COQ4, COQ5, COQ6, COQ7, COQ7-DT, COQ8A, COQ8B, COQ9, CORIN, CORIN-AS1, CORO1A, CORO1B, CORO1C, CORO2A, CORO2B, CORO6, CORO7, CORO7-PAM16,
COSMOC, COTL1, COX10, COX10-DT, COX11, COX14, COX15, COX16, COX17, COX18, COX19, COX20, COX4I1, COX5A, COX5B, COX6A1, COX6A1P4, COX6B1, COX6B2, COX6C, COX6CP15, COX6CP7, COX7A2, COX7A2L, COX7B,
COX7C, COX7CP3, COX8A, COXFA4, COXFA4L2, COXFA4L3, COXFA4P4, CPA4, CPAP, CPB2-AS1, CPD, CPE, CPEB1, CPEB1-AS1, CPEB2, CPEB2-DT, CPEB3, CPEB4, CPED1, CPLANE1, CPLANE2, CPLX1, CPLX2, CPM, CPNE1,
CPNE2, CPNE3, CPNE4, CPNE5, CPNE6, CPNE7, CPNE8, CPOX, CPPED1, CPQ, CPS1, CPSF1, CPSF2, CPSF3, CPSF4, CPSF6, CPSF7, CPT1A, CPT2, CPTP, CPXM1, CPXM2, CPZ, CR2, CR559946.1,
CR936218.2, CRABP2, CRACD, CRACDL, CRACR2A, CRACR2B, CRADD, CRADD-AS1, CRAMP1, CRAT, CRAT37, CRB1, CRB2, CRBN, CRCP, CREB1, CREB3, CREB3L1, CREB3L2, CREB3L4, CREB5, CREBBP, CREBL2, CREBRF, CREBZF,
CREG1, CREG2, CRELD1, CRELD2, CREM, CRHR1, CRHR2, CRIM1, CRIM1-DT, CRIP1, CRIP2, CRIP3, CRIPT, CRK, CRKL, CRLF1, CRLF2, CRLF3, CRLS1, CRNKL1, CROCC, CROCCP1, CROCCP2, CROCCP3, CROT,
CRPPA, CRTAM, CRTAP, CRTC1, CRTC1P1, CRTC2, CRTC3, CRTC3-AS1, CRX, CRY1, CRY2, CRYAB, CRYBA2, CRYBB2P1, CRYBG1, CRYBG2, CRYBG3, CRYGN, CRYGS, CRYL1, CRYM, CRYZ, CRYZL1, CRYZL2P-SEC16B, CS,
CSAD, CSDE1, CSE1L, CSE1L-DT, CSF1, CSF1R, CSF2, CSF3R, CSGALNACT1, CSGALNACT2, CSGALNACT2-DT, CSHL1, CSK, CSKMT, CSMD1, CSMD3, CSN1S2AP, CSNK1A1, CSNK1A1L, CSNK1D, CSNK1E, CSNK1G1, CSNK1G2, CSNK1G3, CSNK2A1,
CSNK2A2, CSNK2B, CSP2, CSPG4P13, CSPG5, CSPP1, CSRNP1, CSRNP2, CSRP1, CSRP1-AS1, CSRP2, CST3, CST6, CST7, CST9, CSTB, CSTF1, CSTF2, CSTF2T, CSTF3, CSTF3-DT, CSTL1, CSTPP1, CT62, CT66,
CT70, CT75, CT83, CTB-1I21.1, CTB-30L5.1, CTBP1, CTBP1-AS, CTBP1-DT, CTBP2, CTBS, CTC1, CTCF, CTDNEP1, CTDP1, CTDP1-DT, CTDSP1, CTDSP2, CTDSPL, CTDSPL2, CTH, CTHRC1, CTHRC1P1, CTIF, CTLA4, CTNNA1,
CTNNA1-AS1, CTNNA2, CTNNA3, CTNNAL1, CTNNB1, CTNNBIP1, CTNNBL1, CTNND1, CTNND2, CTNS, CTPS1, CTPS2, CTR9, CTRB1, CTRB2, CTRL, CTSA, CTSB, CTSC, CTSD, CTSF, CTSH, CTSK, CTSL, CTSO,
CTSS, CTSV, CTSW, CTSZ, CTTN, CTTNBP2, CTTNBP2NL, CTU1, CTU2, CUEDC1, CUEDC2, CUL1, CUL2, CUL3, CUL4A, CUL4B, CUL5, CUL7, CUL9, CUTA, CUTALP, CUTC, CUX1, CUX2, CWC15,
CWC22, CWC25, CWC27, CWF19L1, CWF19L2, CX3CL1, CXADR, CXCL10, CXCL11, CXCL12, CXCL16, CXCL2, CXCL6, CXCR1, CXCR3, CXCR4, CXCR5, CXCR6, CXorf38, CXorf58, CXorf65, CXXC1, CXXC5, CXXC5-AS1, CYB561,
CYB561A3, CYB561D1, CYB561D2, CYB5A, CYB5B, CYB5D1, CYB5D2, CYB5R1, CYB5R2, CYB5R3, CYB5R4, CYB5R5, CYBA, CYBC1, CYBRD1, CYC1, CYCS, CYCSP2, CYCSP52, CYFIP1, CYFIP2, CYGB, CYLD, CYLD-AS1, CYMP,
CYP11B2, CYP17A1, CYP17A1-AS1, CYP19A1, CYP1A1, CYP1B1, CYP1B1-AS1, CYP20A1, CYP26A1, CYP27B1, CYP27C1, CYP2AC1P, CYP2B6, CYP2C23P, CYP2D8P, CYP2E1, CYP2R1, CYP2T1P, CYP2U1, CYP39A1, CYP46A1, CYP4A27P, CYP4F22, CYP4V2, CYP51A1,
CYP51A1-AS1, CYP7A1, CYREN, CYRIA, CYRIB, CYS1, CYSLTR2, CYSRT1, CYSTM1, CYTH1, CYTH2, CYTH3, CYTH4, CYTIP, CYTL1, CYTOR, CZIB, CZIB-DT, D2HGDH, DAAM1, DAB1, DAB2, DAB2IP, DACH1, DACT1,
DACT3, DACT3-AS1, DAD1, DAG1, DAGLA, DAGLB, DALRD3, DANCR, DANT2, DAO, DAOA, DAP, DAP-DT, DAP3, DAPK1, DAPK2, DAPK3, DAPP1, DARS1, DARS1-AS1, DARS2, DAW1, DAXX, DAZAP1, DAZAP2,
DBF4, DBF4B, DBI, DBIL5P, DBIL5P2, DBN1, DBNDD1, DBNDD2, DBNL, DBP, DBR1, DBT, DBX1, DCAF1, DCAF11, DCAF12, DCAF12L1, DCAF13, DCAF15, DCAF16, DCAF17, DCAF4, DCAF5, DCAF6, DCAF7,
DCAF8, DCAF8-DT, DCAKD, DCBLD1, DCBLD2, DCC, DCDC1, DCDC2, DCK, DCLK1, DCLK2, DCLRE1A, DCLRE1B, DCLRE1C, DCP1A, DCP1B, DCP2, DCPH1, DCST1-AS1, DCT, DCTD, DCTN1, DCTN2, DCTN3, DCTN4,
DCTN5, DCTN6, DCTN6-DT, DCTPP1, DCUN1D1, DCUN1D2, DCUN1D3, DCUN1D4, DCUN1D5, DCXR, DCXR-DT, DDA1, DDAH1, DDAH2, DDB1, DDB2, DDC-AS1, DDHD1, DDHD1-DT, DDHD2, DDI1, DDI2, DDIAS, DDIT3, DDIT4,
DDIT4L, DDIT4L-AS1, DDN, DDN-AS1, DDO, DDOST, DDR1, DDRGK1, DDX1, DDX10, DDX11, DDX11-AS1, DDX17, DDX18, DDX18P1, DDX19A, DDX19A-DT, DDX19B, DDX21, DDX23, DDX24, DDX25, DDX27, DDX28, DDX31,
DDX39A, DDX39B, DDX39B-AS1, DDX3P2, DDX3X, DDX3Y, DDX4, DDX41, DDX42, DDX46, DDX47, DDX49, DDX5, DDX50, DDX51, DDX52, DDX54, DDX55, DDX56, DDX59, DDX59-AS1, DDX6, DDX60, DDX60L, DEAF1,
DECR1, DECR2, DEDD, DEDD2, DEF6, DEF8, DEFB129, DEFB135, DEGS1, DEGS2, DEK, DELE1, DEMA1, DENND10, DENND11, DENND1A, DENND1B, DENND1C, DENND2A, DENND2B, DENND2C, DENND2D, DENND3, DENND3-AS1, DENND4A,
DENND4B, DENND4C, DENND5A, DENND5B, DENND5B-AS1, DENND6A, DENND6A-DT, DENND6B, DENR, DEPDC1, DEPDC1-AS1, DEPDC1B, DEPDC4, DEPDC5, DEPDC7, DEPTOR, DERA, DERL1, DERL2, DERL3, DESI1, DESI2, DET1, DEUP1, DEXI,
DFFA, DFFB, DGAT1, DGAT2, DGAT2-DT, DGAT2L7P, DGCR2, DGCR6L, DGCR8, DGKA, DGKD, DGKE, DGKG, DGKH, DGKI, DGKQ, DGKZ, DGLUCY, DGUOK, DHCR24, DHCR7, DHCR7-DT, DHDDS, DHDH, DHFR,
DHFR2, DHODH, DHPS, DHRS1, DHRS12, DHRS13, DHRS2, DHRS3, DHRS4, DHRS4-AS1, DHRS4L1, DHRS4L2, DHRS7, DHRS7B, DHTKD1, DHX15, DHX16, DHX29, DHX30, DHX32, DHX33, DHX34, DHX35, DHX36, DHX37,
DHX38, DHX40, DHX57, DHX58, DHX8, DHX9, DIABLO, DIAPH1, DIAPH2, DIAPH3, DICER1, DICER1-AS1, DIDO1, DIMT1, DIMT1P1, DIO1, DIO3OS, DIP2A, DIP2B, DIP2C, DIPK1A, DIPK1B, DIPK2A, DIRAS1, DIRAS2,
DIRC3, DIS3, DIS3L, DIS3L-AS1, DIS3L2, DISC1, DISP2, DISP3, DIXDC1, DKC1, DKFZP434A062, DKK1, DKK2, DKKL1, DLAT, DLC1, DLD, DLEC1, DLEU2, DLG1, DLG1-AS1, DLG2, DLG3, DLG3-AS1, DLG4,
DLG5, DLGAP1, DLGAP2, DLGAP2-AS1, DLGAP4, DLGAP4-AS1, DLGAP5, DLK1, DLK2, DLL1, DLL4, DLST, DLX1, DLX2, DLX2-DT, DLX3, DLX4, DLX5, DLX6, DMAC2, DMAC2L, DMAP1, DMC1, DMD, DMGDH,
DMKN, DMPK, DMRT1, DMRT2, DMRT3, DMTF1, DMTF1-AS1, DMTN, DMWD, DMXL1, DMXL2, DNA2, DNAAF1, DNAAF10, DNAAF11, DNAAF19, DNAAF3, DNAAF5, DNAAF6, DNAAF8, DNAAF9, DNAH1, DNAH10, DNAH11, DNAH12,
DNAH14, DNAH17, DNAH2, DNAH3, DNAH6, DNAH7, DNAH8, DNAI1, DNAI2, DNAI3, DNAI4, DNAI7, DNAJA1, DNAJA2, DNAJA2-DT, DNAJA3, DNAJA4, DNAJA4-DT, DNAJB1, DNAJB11, DNAJB12, DNAJB13, DNAJB14, DNAJB2, DNAJB4,
DNAJB5, DNAJB5-DT, DNAJB6, DNAJB8, DNAJB9, DNAJC1, DNAJC10, DNAJC11, DNAJC12, DNAJC13, DNAJC14, DNAJC15, DNAJC16, DNAJC17, DNAJC18, DNAJC19, DNAJC2, DNAJC21, DNAJC22, DNAJC24, DNAJC25, DNAJC25-GNG10, DNAJC27, DNAJC27-AS1, DNAJC28,
DNAJC3, DNAJC3-DT, DNAJC30, DNAJC4, DNAJC5, DNAJC5B, DNAJC6, DNAJC7, DNAJC8, DNAJC9, DNAJC9-AS1, DNAL1, DNAL4, DNALI1, DNASE1, DNASE2, DNASE2B, DND1, DNHD1, DNLZ, DNM1, DNM1L, DNM1P17, DNM1P33, DNM1P46,
DNM2, DNM3, DNMBP, DNMT1, DNMT3A, DNMT3B, DNPEP, DNPEP-AS1, DNPH1, DNTTIP1, DNTTIP2, DOC2A, DOC2B, DOCK1, DOCK10, DOCK11, DOCK2, DOCK3, DOCK4, DOCK5, DOCK6, DOCK7, DOCK7-DT, DOCK8, DOCK9,
DOHH, DOK1, DOK2, DOK3, DOK4, DOK6, DOK7, DOLK, DOLPP1, DONSON, DOP1A, DOP1B, DORIP1, DOT1L, DPAGT1, DPCD, DPEP1, DPEP2, DPF1, DPF2, DPF3, DPH1, DPH2, DPH3, DPH3P2,
DPH5, DPH5-DT, DPH6, DPH6-DT, DPH7, DPM1, DPM2, DPM3, DPP3, DPP4, DPP6, DPP7, DPP8, DPP9, DPY19L1, DPY19L2, DPY19L2P1, DPY19L2P2, DPY19L2P3, DPY19L2P4, DPY19L3, DPY19L3-DT, DPY19L4, DPY30, DPYD,
DPYD-AS2, DPYSL2, DPYSL3, DQX1, DR1, DRAM1, DRAM2, DRAP1, DRAXIN, DRC10, DRC11, DRC12, DRC2, DRC3, DRC4, DRC5, DRC7, DRC8, DRC9, DRD1, DRD3, DRG1, DRG2, DRGX, DROSHA,
DSC1, DSC3, DSCAML1, DSCC1, DSCR9, DSE, DSEL, DSEL-AS1, DSN1, DSP, DSP-AS1, DSPP, DST, DSTN, DSTNP2, DSTYK, DTD1, DTD2, DTL, DTNA, DTNB, DTNBP1, DTWD1, DTWD2, DTX1,
DTX3, DTX3L, DTX4, DTYMK, DUBR, DUOX1, DUOX2, DUS1L, DUS2, DUS3L, DUS4L, DUSP1, DUSP10, DUSP11, DUSP12, DUSP13B, DUSP14, DUSP15, DUSP16, DUSP18, DUSP19, DUSP2, DUSP22, DUSP23, DUSP28,
DUSP3, DUSP4, DUSP5, DUSP6, DUSP7, DUSP8, DUSP9, DUT, DUT-AS1, DUTP6, DUX4L18, DUX4L37, DUX4L47, DUXA, DVL1, DVL2, DVL3, DXO, DYDC1, DYDC2, DYM, DYNC1H1, DYNC1I1, DYNC1I2, DYNC1LI1,
DYNC1LI2, DYNC1LI2-DT, DYNC2H1, DYNC2I1, DYNC2I2, DYNC2LI1, DYNLL1, DYNLL2, DYNLL2-DT, DYNLRB1, DYNLRB2, DYNLT1, DYNLT2, DYNLT2B, DYNLT3, DYNLT5, DYRK1A, DYRK1B, DYRK2, DYRK3, DYRK3-AS1, DYRK4, DYSF, DYTN, DZANK1,
DZIP1, DZIP1L, DZIP3, E2F1, E2F2, E2F3, E2F4, E2F5, E2F6, E2F7, E2F8, E4F1, EAF1, EAF2, EAPP, EARS2, EBAG9, EBF1, EBF2, EBF3, EBF4, EBLN2, EBLN3P, EBNA1BP2, EBP,
EBPL, ECD, ECE1, ECE1-AS1, ECE2, ECH1, ECHDC1, ECHDC2, ECHDC3, ECI1, ECI2, ECI2-DT, ECM1, ECM2, ECPAS, ECRG4, ECSIT, ECT2, EDA, EDAR, EDARADD, EDC3, EDC4, EDEM1, EDEM2,
EDEM3, EDF1, EDN1, EDNRB, EDRF1, EDRF1-DT, EEA1, EED, EEDP1, EEF1A1, EEF1A1P14, EEF1A1P23, EEF1A1P24, EEF1A1P3, EEF1A1P39, EEF1A1P46, EEF1AKMT1, EEF1AKMT2, EEF1AKMT3, EEF1B2, EEF1B2P2, EEF1D, EEF1E1, EEF1G, EEF2,
EEF2K, EEF2KMT, EEFSEC, EEIG1, EEIG2, EEPD1, EFCAB10, EFCAB11, EFCAB12, EFCAB13, EFCAB14, EFCAB5, EFCAB6, EFCAB6-DT, EFCAB7, EFCAB8, EFCC1, EFEMP2, EFHB, EFHC1, EFHC2, EFHD1, EFHD2, EFL1, EFNA1,
EFNA3, EFNA4, EFNA4-EFNA3, EFNA5, EFNB1, EFNB2, EFNB3, EFR3A, EFR3B, EFTUD2, EGF, EGFLAM, EGFR, EGLN1, EGLN2, EGLN3, EGOT, EGR1, EGR2, EGR3, EGR4, EHBP1, EHBP1-AS1, EHBP1L1, EHD1,
EHD2, EHD3, EHF, EHHADH, EHMT1, EHMT2, EI24, EID1, EID2, EID2B, EIF1, EIF1AD, EIF1AX, EIF1AXP2, EIF1AY, EIF1B, EIF2A, EIF2AK1, EIF2AK2, EIF2AK3, EIF2AK3-DT, EIF2AK4, EIF2B1, EIF2B2, EIF2B3,
EIF2B4, EIF2B5, EIF2D, EIF2S1, EIF2S2, EIF2S3, EIF3A, EIF3B, EIF3D, EIF3E, EIF3EP1, EIF3F, EIF3G, EIF3H, EIF3I, EIF3J, EIF3J-DT, EIF3K, EIF3KP2, EIF3L, EIF3M, EIF4A1, EIF4A1P10, EIF4A1P12, EIF4A2,
EIF4A3, EIF4B, EIF4E, EIF4E1B, EIF4E2, EIF4E2P1, EIF4E3, EIF4EBP1, EIF4EBP2, EIF4EBP3, EIF4ENIF1, EIF4G1, EIF4G2, EIF4G3, EIF4H, EIF5, EIF5A, EIF5A2, EIF5B, EIF6, EIPR1, ELAC1, ELAC2, ELANE, ELAPOR1,
ELAPOR2, ELAVL1, ELAVL4, ELF1, ELF2, ELF3, ELF4, ELF5, ELFN1-AS1, ELFN2, ELK1, ELK1P1, ELK2AP, ELK3, ELK4, ELL, ELL2, ELL3, ELMO1, ELMO2, ELMO3, ELMOD1, ELMOD2, ELMOD3, ELN,
ELN-AS1, ELOA, ELOA-AS1, ELOA2, ELOB, ELOC, ELOCP23, ELOF1, ELOVL1, ELOVL2, ELOVL2-AS1, ELOVL3, ELOVL4, ELOVL5, ELOVL6, ELOVL7, ELP1, ELP2, ELP3, ELP4, ELP5, ELP6, EMB, EMBP1, EMC1,
EMC1-AS1, EMC10, EMC2, EMC3, EMC4, EMC6, EMC7, EMC8, EMC9, EMD, EME1, EME2, EMG1, EMG1-1, EMID1, EMILIN2, EML1, EML2, EML2-AS1, EML3, EML4, EML4-AS1, EML5, EML6, EMP1,
EMP3, EMSY, EMSY-DT, EMX1, EMX2, EMX2OS, ENAH, ENAM, ENC1, ENDOD1, ENDOG, ENDOU, ENDOV, ENG, ENGASE, ENHO, ENKD1, ENKUR, ENO1, ENO1-AS1, ENO2, ENO3, ENOPH1, ENOSF1, ENOX1,
ENOX2, ENPP2, ENPP3, ENPP4, ENPP5, ENPP6, ENPP7P4, ENSA, ENSG00000004866, ENSG00000063587, ENSG00000064489, ENSG00000100101, ENSG00000103472, ENSG00000105694, ENSG00000105793, ENSG00000105889, ENSG00000111671, ENSG00000111780, ENSG00000111850, ENSG00000114374, ENSG00000115239, ENSG00000116957, ENSG00000119660, ENSG00000119812, ENSG00000120341,
ENSG00000120709, ENSG00000122043, ENSG00000123009, ENSG00000124224, ENSG00000124593, ENSG00000125899, ENSG00000128438, ENSG00000130703, ENSG00000131152, ENSG00000133961, ENSG00000137843, ENSG00000139323, ENSG00000140650, ENSG00000141858, ENSG00000141979, ENSG00000142539, ENSG00000144455, ENSG00000144785, ENSG00000145075, ENSG00000145391, ENSG00000145979, ENSG00000148362, ENSG00000149557, ENSG00000150526, ENSG00000151067,
ENSG00000151327, ENSG00000151611, ENSG00000152926, ENSG00000154874, ENSG00000156273, ENSG00000158169, ENSG00000158747, ENSG00000159216, ENSG00000159239, ENSG00000159712, ENSG00000162840, ENSG00000163156, ENSG00000163602, ENSG00000164053, ENSG00000165121, ENSG00000166272, ENSG00000166848, ENSG00000167774, ENSG00000167807, ENSG00000168852, ENSG00000169084, ENSG00000169093, ENSG00000170919, ENSG00000171570, ENSG00000173366,
ENSG00000174678, ENSG00000174840, ENSG00000174912, ENSG00000175170, ENSG00000175779, ENSG00000175841, ENSG00000176124, ENSG00000176222, ENSG00000176659, ENSG00000176700, ENSG00000176752, ENSG00000176912, ENSG00000176933, ENSG00000176998, ENSG00000177337, ENSG00000177418, ENSG00000177738, ENSG00000177803, ENSG00000178636, ENSG00000178734, ENSG00000178882, ENSG00000179082, ENSG00000179342, ENSG00000179362, ENSG00000180071,
ENSG00000180150, ENSG00000180385, ENSG00000180389, ENSG00000181135, ENSG00000181222, ENSG00000181355, ENSG00000182057, ENSG00000182109, ENSG00000182257, ENSG00000182621, ENSG00000182912, ENSG00000183432, ENSG00000183514, ENSG00000183911, ENSG00000184012, ENSG00000184068, ENSG00000184220, ENSG00000184414, ENSG00000185168, ENSG00000186184, ENSG00000186301, ENSG00000186369, ENSG00000186448, ENSG00000186854, ENSG00000187103
